Organism: Homo sapiens
Source: miEAA, NPInter precursor

microRNAs (2):
hsa-mir-1260b hsa-mir-29c

microRNA set: DHX30
